Organism: Arabidopsis thaliana
Source: Gene Ontology annotations
Aspect: molecular function
Evidence codes: EXP inferred from experiment; IBA biological aspect of ancestor; IDA direct assay; IEA electronic annotation

Genes annotated directly (2):
- TPP2 (tripeptidyl peptidase ii): enables, IDA PMID:15908606; EXP PMID:19822524; IEA; IBA
- ATSBT5.2 (Subtilisin-like serine endopeptidase family protein): enables, IEA

GO term: tripeptidyl-peptidase activity
Catalysis of the release of an N-terminal tripeptide from a polypeptide.
Identifier: GO:0008240
Parent terms: is a serine-type exopeptidase activity
